Compound: eltanolone
Species: Rattus norvegicus
Database: DrugCentral

Targets (16):
- Gabra1 (gamma-aminobutyric acid type A receptor subunit alpha 1): pIC50 7.36; ion channel
- Gabra2 (gamma-aminobutyric acid type A receptor subunit alpha 2): pIC50 7.36; ion channel
- Gabra3 (gamma-aminobutyric acid type A receptor subunit alpha 3): pIC50 7.36; ion channel
- Gabra4 (gamma-aminobutyric acid type A receptor subunit alpha 4): pIC50 7.36; ion channel
- Gabra5 (gamma-aminobutyric acid type A receptor subunit alpha 5): pIC50 7.36; ion channel
- Gabra6 (gamma-aminobutyric acid type A receptor subunit alpha6): pIC50 7.36; ion channel
- Gabrb1 (gamma-aminobutyric acid type A receptor subunit beta1): pIC50 7.36; ion channel
- Gabrb2 (gamma-aminobutyric acid type A receptor subunit beta 2): pIC50 7.36; ion channel
- Gabrb3 (gamma-aminobutyric acid type A receptor subunit beta 3): pIC50 7.36; ion channel
- Gabrd (gamma-aminobutyric acid type A receptor subunit delta): pIC50 7.36; ion channel
- Gabre (gamma-aminobutyric acid type A receptor subunit epsilon): pIC50 7.36; ion channel
- Gabrg1 (gamma-aminobutyric acid type A receptor subunit gamma 1): pIC50 7.36; ion channel
- Gabrg2 (gamma-aminobutyric acid type A receptor subunit gamma 2): pIC50 7.36; ion channel
- Gabrg3 (gamma-aminobutyric acid type A receptor subunit gamma 3): pIC50 7.36; ion channel
- Gabrp (gamma-aminobutyric acid type A receptor subunit pi): pIC50 7.36; ion channel
- Gabrq (gamma-aminobutyric acid type A receptor subunit theta): pIC50 7.36; ion channel
